GO term: serotonin biosynthetic process
Species: Rattus norvegicus
Database: Gene Ontology annotations
Description: The chemical reactions and pathways resulting in the formation of serotonin (5-hydroxytryptamine), a monoamine neurotransmitter occurring in the peripheral and central nervous systems, also having hormonal properties.
Identifier: GO:0042427
Synonyms: serotonin anabolism; serotonin biosynthesis; serotonin formation; serotonin synthesis
Parent terms: is a serotonin metabolic process; is a indole-containing compound biosynthetic process; is a phenol-containing compound biosynthetic process; is a primary amino compound biosynthetic process
Aspect: biological process
Evidence codes: IBA biological aspect of ancestor; IDA direct assay; IEA electronic annotation; ISO sequence orthology; ISS sequence or structural similarity

Genes annotated directly (5):
- Cyp2d2 (cytochrome P450, family 2, subfamily d, polypeptide 2): involved in, IDA PMID:23098818
- Cyp2d4 (cytochrome P450, family 2, subfamily d, polypeptide 4): involved in, IDA PMID:23098818
- Ddc (dopa decarboxylase): involved in, IDA PMID:10027744; IBA
- Tph1 (tryptophan hydroxylase 1): involved in, IEA; ISS; IBA; ISO
- Tph2 (tryptophan hydroxylase 2): involved in, IEA
